# BICRA (BRD4 interacting chromatin remodeling complex associated protein)

Organism: Homo sapiens
Source: TransmiR v3, ChIP-seq

Level 1: binding at a predicted promoter (55):
hsa-mir-10396a, hsa-mir-10396b, hsa-mir-10401, hsa-mir-1181, hsa-mir-12114, hsa-mir-12124, hsa-mir-12128, hsa-mir-1237, hsa-mir-1302-10, hsa-mir-181c, hsa-mir-181d, hsa-mir-23a, hsa-mir-24-2, hsa-mir-27a, hsa-mir-3128, hsa-mir-3137, hsa-mir-3155a, hsa-mir-3158-2, hsa-mir-3188, hsa-mir-320b-2, hsa-mir-330, hsa-mir-3605, hsa-mir-3648-1, hsa-mir-3648-2, hsa-mir-3667,
hsa-mir-3686, hsa-mir-3925, hsa-mir-3940, hsa-mir-4425, hsa-mir-4437, hsa-mir-4518, hsa-mir-4526, hsa-mir-4530, hsa-mir-4655, hsa-mir-4667, hsa-mir-4687, hsa-mir-4722, hsa-mir-4746, hsa-mir-5087, hsa-mir-5188, hsa-mir-5190, hsa-mir-548d-2, hsa-mir-548u, hsa-mir-5690, hsa-mir-5696, hsa-mir-5787, hsa-mir-661, hsa-mir-6724-1, hsa-mir-6724-3, hsa-mir-6724-4,
hsa-mir-6775, hsa-mir-6784, hsa-mir-6879, hsa-mir-6880, hsa-mir-92b

Level 2: binding at a promoter supported by high-throughput data (23):
- hsa-mir-4639
- hsa-mir-638
- hsa-mir-4424
- hsa-mir-6789
- hsa-mir-6802
- hsa-mir-6804
- hsa-mir-3134
- hsa-mir-223
- hsa-mir-7111
- hsa-mir-6874
- hsa-mir-3191
- hsa-mir-4748
- hsa-mir-499a
- hsa-mir-4646
- hsa-mir-3150a
- hsa-mir-6803
- hsa-mir-6793
- hsa-mir-1227
- hsa-mir-7848
- hsa-mir-6859-3
- hsa-mir-3162
- hsa-mir-8077
- hsa-mir-3684
